Organism: Homo sapiens
Source: Probes & Drugs

Targets (4):
- TKT (transketolase): substrate
- TYMS (thymidylate synthetase): cellular pActivity 5.14
- TK1 (thymidine kinase 1): inhibitor
- THYA: biochemical pActivity 5.8

Compound: PD060159
